Set: PMC4677515 F1
Species: Homo sapiens
Database: Enrichr library PFOCR Pathways 2023
Study: PMC4677515
Set type: genes read from a pathway figure of a published paper
Resource: https://pfocr.wikipathways.org/

Genes (98):
- ACO2 (aconitase 2)
- ACTC1 (actin alpha cardiac muscle 1)
- ADAP2 (ArfGAP with dual PH domains 2)
- ADCY6 (adenylate cyclase 6)
- AHNAK (AHNAK nucleoprotein)
- AK1 (adenylate kinase 1)
- ALDOA (aldolase, fructose-bisphosphate A)
- AMPD1 (adenosine monophosphate deaminase 1)
- APP (amyloid beta precursor protein)
- ATP2A1 (ATPase sarcoplasmic/endoplasmic reticulum Ca2+ transporting 1)
- ATP6V1A (ATPase H+ transporting V1 subunit A)
- ATP6V1B2 (ATPase H+ transporting V1 subunit B2)
- AVP (arginine vasopressin)
- CASQ1 (calsequestrin 1)
- CCDC14 (coiled-coil domain containing 14)
- CCL1 (C-C motif chemokine ligand 1)
- CCL17 (C-C motif chemokine ligand 17)
- CCL22 (C-C motif chemokine ligand 22)
- CCL24 (C-C motif chemokine ligand 24)
- CCR1 (C-C motif chemokine receptor 1)
- CKB (creatine kinase B)
- CKM (creatine kinase, M-type)
- CKMT2 (creatine kinase, mitochondrial 2)
- CLEC7A (C-type lectin domain containing 7A)
- CLTC (clathrin heavy chain)
- CNNM2 (cyclin and CBS domain divalent metal cation transport mediator 2)
- CRISP1 (cysteine rich secretory protein 1)
- CRISP3 (cysteine rich secretory protein 3)
- CRISP4
- CRYBA2 (crystallin beta A2)
- CRYBB1 (crystallin beta B1)
- CXCL5 (C-X-C motif chemokine ligand 5)
- CXCL6 (C-X-C motif chemokine ligand 6)
- CXCR2 (C-X-C motif chemokine receptor 2)
- CYTIP (cytohesin 1 interacting protein)
- DCHS1 (dachsous cadherin-related 1)
- EEF1G (eukaryotic translation elongation factor 1 gamma)
- FPR1 (formyl peptide receptor 1)
- GAPDHS (glyceraldehyde-3-phosphate dehydrogenase, spermatogenic)
- GDI2 (GDP dissociation inhibitor 2)
- GNB1 (G protein subunit beta 1)
- GNG7 (G protein subunit gamma 7)
- GNGT1 (G protein subunit gamma transducin 1)
- HMGB1 (high mobility group box 1)
- HNRNPL (heterogeneous nuclear ribonucleoprotein L)
- HP1BP3 (heterochromatin protein 1 binding protein 3)
- HSD17B10 (hydroxysteroid 17-beta dehydrogenase 10)
- HSPA2 (heat shock protein family A (Hsp70) member 2)
- HSPD1 (heat shock protein family D (Hsp60) member 1)
- INPPL1 (inositol polyphosphate phosphatase like 1)
- INVS (inversin)
- KRT17 (keratin 17)
- KRT4 (keratin 4)
- KRT7 (keratin 7)
- KRT72 (keratin 72)
- KRT8 (keratin 8)
- LAMTOR1 (late endosomal/lysosomal adaptor, MAPK and MTOR activator 1)
- MAP2K6 (mitogen-activated protein kinase kinase 6)
- MAPK1 (mitogen-activated protein kinase 1)
- MDH2 (malate dehydrogenase 2)
- ME3 (malic enzyme 3)
- MEF2B (myocyte enhancer factor 2B)
- MKS1 (MKS transition zone complex subunit 1)
- MSTN (myostatin)
- MYH4 (myosin heavy chain 4)
- MYL1 (myosin light chain 1)
- MYL11 (myosin light chain 11)
- NME2 (NME/NM23 nucleoside diphosphate kinase 2)
- NOL11 (nucleolar protein 11)
- NPHP1 (nephrocystin 1)
- NRAS (NRAS proto-oncogene, GTPase)
- NTHL1 (nth like DNA glycosylase 1)
- OGFOD2 (2-oxoglutarate and iron dependent oxygenase domain containing 2)
- P2RY12 (purinergic receptor P2Y12)
- PKP1 (plakophilin 1)
- POSTN (periostin)
- PPA1 (inorganic pyrophosphatase 1)
- PYGM (glycogen phosphorylase, muscle associated)
- RASD2 (RASD family member 2)
- RPS5 (ribosomal protein S5)
- RRAGA (Ras related GTP binding A)
- RRAGC (Ras related GTP binding C)
- SETD3 (SET domain containing 3, actin N3(tau)-histidine methyltransferase)
- SLC38A9 (solute carrier family 38 member 9)
- SNAP91 (synaptosome associated protein 91)
- SNAPIN (SNAP associated protein)
- SPAG1 (sperm associated antigen 1)
- SUMO1 (small ubiquitin like modifier 1)
- SYNCRIP (synaptotagmin binding cytoplasmic RNA interacting protein)
- TGFBI (transforming growth factor beta induced)
- TRH (thyrotropin releasing hormone)
- TTN (titin)
- UBC (ubiquitin C)
- UCHL1 (ubiquitin C-terminal hydrolase L1)
- UQCRC1 (ubiquinol-cytochrome c reductase core protein 1)
- USP1 (ubiquitin specific peptidase 1)
- YWHAQ (tyrosine 3-monooxygenase/tryptophan 5-monooxygenase activation protein theta)
- YWHAQ-PS3
